# folic acid catabolic process

Organism: Rattus norvegicus
Source: Gene Ontology annotations
Aspect: biological process
Evidence codes: IBA biological aspect of ancestor; ISO sequence orthology

The chemical reactions and pathways resulting in the breakdown of folic acid, pteroylglutamic acid.

Genes annotated directly (1):
- Mthfs (methenyltetrahydrofolate synthetase): involved in, ISO

Shown not to apply (1):
- Pm20d2 (peptidase M20 domain containing 2): involved in, IBA

Identifier: GO:0046657
Synonyms: folate catabolic process; folate catabolism; folic acid breakdown; folic acid catabolism; folic acid degradation; vitamin B9 catabolic process
Parent terms: is a folic acid-containing compound catabolic process; is a water-soluble vitamin catabolic process; is a dicarboxylic acid catabolic process; is a folic acid metabolic process
